# OC 314

Organism: Homo sapiens
Source: Enrichr library DepMap CRISPR GeneDependency CellLines 2023
Set type: genes whose CRISPR knockout reduces the fitness of a cancer cell line
Resource: https://depmap.org/

Genes (430):
AARS2 ACACA ACHE ACSL3 ACTR1B ADAT3 ADH5 ADRM1 ADSS2 AFP AHCYL1 AJM1 AK2 ALDOC ALG5 ANKRD27 AP3S1 ARF3 ARID1B ARID2 ARID5A ARMC10 ARPC2 ASNS ATP5MC2
ATP5PO BAP1 BARD1 BAZ1B BCL2L15 BIRC6 BNIP2 BRCA1 BRCA2 BRD2 BTRC C18ORF21 C1orf146 C1orf162 C1orf56 C1QBP C1QTNF4 C3orf38 C5orf15 C9orf78 CA5A CACYBP CAPS CARD10 CARM1
CASTOR2 CCDC142 CCDC6 CCDC93 CCNB1IP1 CD58 CDC25A CDCA3 CEND1 CENPO CETN3 CFAP210 CHCHD3 CHCHD5 CHST10 CHTF18 CHTOP CIAO2A CIMAP3 CIRSR CLDND2 CNOT11 CNOT9 COASY COIL
COL7A1 COMMD3 COQ2 COQ3 COXFA4 CPAMD8 CPOX CSDE1 CSKMT CTC1 DAXX DDX1 DDX19A DDX43 DENND2D DGKA DHX30 DHX35 DIPK1A DLG5 DLST DNAJB12 DNAJB6 DNLZ DPH5
DPH6 DPM3 DPPA3 DPY30 DRAP1 ECRG4 EDAR EDC4 EEF1A1 EEF1E1 EIF4H ELMO2 ELMOD3 ELOF1 ENDOG ENO1 EP300 EPOP ERBB3 FAF2 FAM168A FAM177A1 FAM222B FAM25A FARS2
FASN FBLIM1 FBLN7 FBXO11 FCGR1A FICD FOSL1 FPGS G2E3 GABARAP GANAB GART GATB GCN1 GDE1 GGCX GGNBP2 GKN2 GLRX5 GLS2 GOT2 GPX8 H2AC25 HAO2 HEXIM1
HIPK1 HNF1B HNRNPA1 HNRNPA1L2 HNRNPA2B1 HOXC4 HOXC5 HSBP1 HSP90AB1 HUS1 IKBKG IL36B IMMT INO80C INS INTS4 IPPK ITGA7 ITGAV JPH1 JPH4 KATNB1 KCNA7 KCTD10 KDM5C
KIF14 KIF2A KMT2D KPNA2 KRT8 KRTAP10-9 KRTAP21-1 KYNU LAMTOR1 LAMTOR4 LARP1 LCE1F LCE2C LCE3A LCMT1 LDB1 LDLR LENG8 LEO1 LGALS9 LHX5 LIAS LLPH LSM12 LSM14A
LTB4R LTB4R2 LYPLA1 MACROH2A2 MAP2K7 MAPKAPK5 MBLAC1 MBTPS2 MCMBP MDH2 MDM2 MEN1 METTL1 METTL5 MIMS1 MIOS MOB1A MRM2 MRPL14 MRPL19 MRPL24 MRPL28 MRPL50 MRPS18B MRPS26
MRPS27 MRPS30 MRPS31 MTIF2 MTO1 MYBPHL MYG1 MYO6 MYPOP MYRF NACA2 NAMPT NCKAP1 NCOA4 NDUFA13 NDUFA2 NDUFA6 NDUFB1 NFKBIE NFRKB NIPBL NIT2 NME6 NOTO NPHP3
NPM1 NQO1 NSMCE4A NUDT17 OGA OVGP1 PABIR1 PAQR6 PAQR8 PARD3 PARD6B PARS2 PAX8 PBX2 PDCD5 PDCL PDCL2 PDCL3 PHF12 PIK3R4 PKN2 PLEKHM1 PNKP POC1A POFUT1
POLR1G POM121 POT1 PPA2 PPIB PPME1 PRADC1 PRDX2 PRG2 PRKRIP1 PSD4 PSMG1 PSPC1 PTBP1 PTCD1 PTGES3 PYM1 RAB34 RALY RANBP1 RASA1 RASGRP2 RBM10 RCC1L RCOR2
RDM1 REG1A RELA RFK RHOA RHOC RHOF RIT1 RMI2 RNASEH2C RNF123 RNF149 RNF168 RNF181 RNF31 RNF40 RPIA RPL13A RPL15 RPL21 RPL23A RPL35A RPL36A RPL6 RPL7L1
RPRD1B RPS10 RPS2 RPSA RRN3 RSAD1 RSPH9 RSRC2 SACK1E SAFB SCG5 SCNM1 SDHB SEC23IP SETD2 SETDB1 SFTPB SKIC3 SLC25A38 SLC35B2 SLC3A2 SLC4A5 SLC6A17 SLC71A1 SLC7A1
SMARCD1 SNRNP48 SNRPD3 SOS1 SOWAHC SPAG5 SPART SPMAP1 SPRR1B SPTSSA SRSF9 ST3GAL1 STARD7 STEEP1 STKLD1 STN1 STT3A SUMO2 TAF1D TAF5L TAF6L TCEAL9 TDG TEFM TEKT4
TEN1 TGM7 THTPA TKT TLN1 TMED1 TMEM165 TMF1 TOX4 TPH2 TPRKB TRERF1 TRIP6 TRMT6 TRMT61A TRNAU1AP TSSK4 TXNDC9 TYW1B UAP1 UBA5 UBAP2L UBE2G2 UBE2O UBE2S
UCHL5 UFC1 UGP2 UNC119 UNC50 UPK1A UQCRQ VANGL2 VCL VEZT VOPP1 VPS54 VTI1B VTN WARS2 WDR36 WDR70 WDR83OS WNT1 WRN YAP1 YPEL1 YWHAG YWHAZ ZAR1L
ZFP36L1 ZFR ZNF143 ZNF394 ZNF658
